GO term: transmembrane transporter complex
Species: Macaca mulatta
Database: Gene Ontology annotations
Description: A transmembrane protein complex which enables the transfer of a substance from one side of a membrane to the other.
Identifier: GO:1902495
Parent terms: is a membrane protein complex; is a transporter complex
Child terms with annotated genes: monoatomic ion channel complex (267); respiratory chain complex I (52); respiratory chain complex III (12); respiratory chain complex IV (25); ATPase dependent transmembrane transport complex (55); S100A9 complex (1); mitochondrial pyruvate carrier complex (1)
Aspect: cellular component
Further genes annotated only to more specific terms: 404
Evidence codes: IBA biological aspect of ancestor; IEA electronic annotation

Genes annotated directly (3):
- CHRNA10 (cholinergic receptor nicotinic alpha 10 subunit): part of, IBA
- CHRNA9 (cholinergic receptor nicotinic alpha 9 subunit): part of, IBA
- ZACN (zinc activated ion channel): part of, IBA

Genes annotated directly: part of, IEA (26):
- SLC30A5 (solute carrier family 30 member 5)
- SLC3A1 (solute carrier family 3 member 1)
- ZNF319 (zinc finger protein 319)
- CNGB3 (cyclic nucleotide gated channel subunit beta 3)
- SLC7A8 (solute carrier family 7 member 8)
- SLC5A2 (solute carrier family 5 member 2)
- SLC30A1 (solute carrier family 30 member 1)
- CNGA3 (cyclic nucleotide gated channel subunit alpha 3)
- A0A5F8AJS7
- SLC7A5 (solute carrier family 7 member 5)
- ACE2 (angiotensin converting enzyme 2)
- SLC30A3 (solute carrier family 30 member 3)
- SLC7A6 (solute carrier family 7 member 6)
- SLC30A7 (solute carrier family 30 member 7)
- ATP5F1B (ATP synthase F1 subunit beta)
- SLC6A19 (solute carrier family 6 member 19)
- SLC3A2 (solute carrier family 3 member 2)
- SLC7A11 (solute carrier family 7 member 11)
- SLC30A4 (solute carrier family 30 member 4)
- SLC30A8 (solute carrier family 30 member 8)
- SLC7A9 (solute carrier family 7 member 9)
- SLC30A6 (solute carrier family 30 member 6)
- SLC30A10 (solute carrier family 30 member 10)
- SLC30A2 (solute carrier family 30 member 2)
- SLC7A7 (solute carrier family 7 member 7)
- ATP5F1A (ATP synthase F1 subunit alpha)
